Organism: Mus musculus
Source: Gene Ontology annotations
Aspect: biological process
Evidence codes: ISO sequence orthology; ISS sequence or structural similarity

Genes annotated directly (1):
- Ntmt1 (N-terminal Xaa-Pro-Lys N-methyltransferase 1): involved in, ISS; ISO

GO term: N-terminal peptidyl-serine trimethylation
The trimethylation of the N-terminal serine of proteins to form the derivative N,N,N-trimethylserine.
Identifier: GO:0035573
Parent terms: is a N-terminal protein amino acid modification
